Organism: Mus musculus (genes given as human orthologs)
Source: Harmonizome dataset Allen Brain Atlas Adult Mouse Brain Tissue Gene Expression Profiles
Set type: tissue
Association: gene-tissue associations by differential expression of gene across tissues
Measurement: gene expression by in situ hybridization

High expression (297):
RSPO1, RPH3A, MYO5C, IGF1R, DCUN1D3, CD109, IFNB1, ST6GALNAC2, SCAI, FAM91A1, RBFOX1, CLU, FLNB, IRF8, DDAH1, EXTL3, TMEM131, REPS2, MEFV, VCP, KRT18, GLRX2, PLEKHG1, ADORA1, DUOX1,
EPO, INPP4B, CTNNB1, MIEF2, CAMK1D, ZAN, OXSR1, GSS, MRPL41, POLB, NPC2, LEF1, TRPV4, SAMD5, MED29, RAMP3, VWA3B, WFDC2, PRKCD, ID4, OXCT1, RHOB, MTA2, INPP5A, FRYL,
IYD, CORO1B, PEAK1, ROBO1, SLC11A1, CHRNA4, ANAPC7, DYNC1H1, PAX1, MOB1A, WWC1, LAMA5, PTPN4, CD3D, TMEM8B, TAGAP, ERO1B, ZMAT4, PPP4R4, CCDC136, ZFP91, CCDC125, STUM, NCDN, TLN2,
MGST2, TRIT1, KCNJ13, LRTM2, IAH1, ATP7A, CFAP126, RRAD, ECRG4, TOP1, DGKI, VLDLR, PCOLCE2, RBM27, MRPS28, GABRB2, GPC1, PGK1, OR4K5, SLC1A2, CCDC134, DNMT3L, TPRG1L, SLC39A13, GRM1,
KCNS2, AWAT2, HIRA, STRAP, RUFY2, PTPN3, PRPS2, CCBE1, GNL2, NIN, DCLRE1B, MUSK, HNRNPH3, OGFRL1, CENPC, FLAD1, PDHB, CSTF2T, NANOS1, CNTN4, NECAB1, ADGRA1, CLDN2, PROX1, ARL8A,
PCOLCE, PHKA2, ZFAND6, RABGAP1L, SLC45A1, SEPHS2, OR6N1, MICAL2, RASL11A, PANK1, CD9, STXBP4, TMEM72, STAG2, AMPH, CFAP95, EML3, PROM2, CLMN, GPR12, MB21D2, RNF182, PBXIP1, PRLR, EIF1AY,
KCNC2, ALAS1, DRC7, GBE1, LPO, PCSK2, SYCP1, MFRP, AQP1, PLEKHA5, OSBPL5, PPP1R9B, LAMC3, CA12, SPAG8, FYN, EYA1, TYK2, CWH43, GPR155, PRR32, ACACB, PRKCH, SMAD3, SLC39A12,
BORCS5, GRID2IP, RALGAPA1, CHST10, TXNDC8, TIMP2, TRPM6, CACNA1C, PDHA1, CBX4, NTNG1, ANXA6, DLGAP1, EQTN, ZNF706, L1CAM, AMOTL1, ATRX, SHC1, CEP57L1, CALML4, LUC7L2, GJC1, NID2, LPL,
SLC16A2, ATP10A, PDP1, RRM2, CYB5R2, MOSPD2, ESYT2, RNF220, RGS16, ZNF507, PPP1R37, TAB3, IGFBP2, SYT9, LOXL2, FAR2, GATD1, COL8A2, SOCS6, POLR1G, DERL1, C16orf78, CDK11A, CAB39L, HENMT1,
NDST1, TCN2, IL1R1, B9D1, CCDC169-SOHLH2, SECISBP2L, TUBGCP6, ITM2B, CDK14, NUDT3, SLC23A2, RNMT, UQCC2, ORC2, SNTB1, ERGIC2, KLK8, GALNT17, USP2, PHYH, SGK1, SH3D19, CAPN5, MGAT5B, AQP2,
ARTN, BOK, LHFPL6, SLC35E2B, ADARB2, CFAP43, P2RY1, FAM229B, COL25A1, RELCH, KCNQ3, TTC21A, SLITRK6, FGD4, FHDC1, AHCYL2, LAMP2, ENOX1, CTNND1, IRAG1, FKBP9, TIFA, AVPI1, SHISAL1, CLVS2,
SPA17, GTSF1, SLC1A1, PHLPP1, TEKT5, FAM151B, ZNF605, TIMP3, TRHDE, RAB37, RORA, SAP30BP, GABRA4, ACAA2, RNF145, RASSF3, TNFAIP8, ACE, ANKRD34C, CD82, SLC26A11, RICTOR

Low expression (384):
ZP2, CAMP, PRSS12, ADAM7, PABPC4, ABCC9, CD300LF, ART5, RBL1, CST5, RNF40, TAF1D, RHCG, C5orf63, SZT2, COQ4, CRHR1, MCTP1, ETV6, CYP7A1, RWDD2B, VMO1, GFM2, KCNC4, PARM1,
FGR, BEST2, MYO1G, RNF138, TGIF2LX, SLC47A1, IZUMO1R, PFKFB2, PSMA8, IQCH, LRRC69, HOXD10, CNGA2, PAX9, LRIT2, POLD2, GFPT2, DET1, REX1BD, AURKC, BTG4, THBD, L3MBTL4, TRIQK, GRXCR2,
PDE3B, GMDS, LHX4, PGAP1, ITLN1, DSC3, PGGHG, GJD2, C1D, GPR85, CDKN2B, CHRNB1, RDH12, WASHC1, RHBG, ANKRD1, PCDHB14, HDAC10, TMEM240, SLC35A4, SLC14A2, CYB561A3, CDH18, ADGRL2, RIOK1,
LDOC1, CDX2, RAB29, F2RL2, ZG16, TMEM128, UNCX, EHF, NEGR1, MAT1A, PDSS2, IL33R, KLK3, FOXB1, TBATA, APLF, CD200R1, BCL10, TMC1, C1QTNF3, KREMEN2, TMEM117, ZNF394, NAA60, CDC42EP5,
SDR16C5, LGR5, CRYGB, ALKBH4, MSR1, ACOT12, SHCBP1L, FRG1, SERPINI1, UXT, PRPF3, ADCY7, TMCC3, ERP29, CDC14B, CLN3, MTF2, SEMA3A, ASCC3, CLDN9, ASB2, AP1M2, SFRP4, FOXD3, FHL5,
MUC6, TOP2B, ZNF516, ERAS, PAX3, LSM12, IL20RB, TLX1, MTHFD2, MTBP, OR52I2, OR1N2, USP16, BBS10, PFKFB1, TRAM2, SSBP2, GPR141, PLXNA3, PENK, DOK5, LYZL4, BTLA, TSR3, TAGLN2,
PADI4, ARHGEF16, P3H1, EFHD1, ALG9, SLC26A8, PPM1D, TMOD4, ZBED5, ABTB2, CPA5, SCNN1B, SCN9A, RGS10, CRH, RXFP1, TFAP2A, TRAF7, RCAN1, APOA5, TLR2, ABCB11, GPR45, SGCD, USP53,
MYBPH, SERPINA12, ALG14, CNN1, ASCL2, GNAT1, CHEK1, FGFRL1, HSCB, VSIG1, CERS3, RHBDF1, LAS1L, MTRES1, TRPV6, KCNV2, ATP5IF1, PHOX2B, FGF4, ZBTB14, FIGNL1, CCN1, DPYSL4, LY9, MIS18BP1,
CCN3, TCFL5, CLEC1B, MAMSTR, BRD8, GABRP, IRGC, ILF2, SPATA31F1, NDUFAF2, MAB21L1, LOC81691, RAX, P2RY6, STX1B, LMO1, GRID2, CUBN, LYZL1, IFT70A, MBNL3, SAMD3, LEFTY2, GCNT2, CYP26A1,
MYBBP1A, BIRC2, GARIN5A, MPL, GPR149, MCM3AP, GPT, GRPR, IL38, LRRN4CL, PAICS, C1S, CDH16, FGF14, ALDH1L2, TRAPPC3L, MYOT, SRGAP3, MEI1, C2orf42, BRCA1, SLC6A18, ZNF420, MC4R, POLR2C,
DKK1, SHH, MUC13, GNPNAT1, ENTPD8, TAT, PAGR1, TMEM94, TRMT6, BIVM, MRGPRF, TMPRSS7, HOXA4, CRX, MLXIPL, MOB3B, CNR1, CALR3, LCN6, PLA1A, PPP2R2B, COMMD8, RORC, UBQLN1, ARSI,
MCOLN3, ALDH9A1, DEGS2, GPX6, MAD2L1BP, DHRS3, CASP9, TRIB1, PTGS1, CLDND2, EPHB4, LAD1, KDM8, GBP5, HECTD2, COL11A1, ASPHD2, MAFK, PKIB, BHMT2, ELF2, ANGPTL7, LYZL6, WIF1, SLC25A43,
AGPAT2, INSYN2A, ABCB10, GDF5, TGM5, NME8, RNF208, NUP43, BIRC3, MSTO1, EML6, DNAAF6, TBPL2, GABRG2, SYT4, ZNF384, ARNT2, ANKRD61, FAM241B, TMEM11, FSCN2, RHOQ, CACNG1, SORCS1, EFNA4,
CMTM4, DAP, MYOZ1, ELMOD1, TERF2IP, ELOC, TFAP2E, TNFRSF21, GLIS1, CD3E, HIP1, WDR76, ACTL7B, SYNC, XRCC2, SRMS, MYO1F, ALDH1A3, GOLGA7B, MRNIP, PTCD2, BTK, DPY19L4, UGT2B28, SPINK5,
BPIFA2, MAPK12, BATF3, LMBR1L, AANAT, SYN3, PAX7, PTPRU, DPEP3, TRIR, CRADD, PCDH11X, LINS1, MEGF8, TNNI3K, KCNH7, DOP1B, GORASP1, CCN2, SAXO1, EPB41L1, VIP, CAMSAP1, ADAM2, DPF2,
C12orf42, CDK2AP1, TAP2, CLEC12A, KPNA1, MAP4K1, MTAP, KCNT1, AHRR

Gene list: Anterior group of the dorsal thalamus
